Disease: X-linked cardiac valvular dysplasia
Species: Homo sapiens
Database: Alliance of Genome Resources disease annotations
Description: A heart valve disease characterized by multivalvular dysplasia and regurgitation with more severe phenotypes in hemizygous males compared to heterozygous females that has material basis in mutation in the FLNA gene on chromosome Xq28.
Identifier: DOID:0111765
Synonyms: congenital valvular heart disease; CVD1; CVDPX; Dystrophie valvulaire associee a FLNA; EDS 5; EDS5
Parent terms: is a X-linked monogenic disease; is a Ehlers-Danlos syndrome; is a congenital heart disease; is a Myxoma; is a mitral valve prolapse
Evidence codes: IAGP association of genotype and phenotype

Associated genes (1):
- FLNA (filamin A): implicated, IAGP PMID:17190868; IAGP
